# RLF (RLF zinc finger)

Organism: Homo sapiens
Source: ChEA3 tissue library, adipose
Content: genes co-expressed with the factor in samples of this tissue

Co-expressed genes (300):
UBR2 THADA ARHGAP5 NUP153 RANBP2 BIRC6 ZMYM4 RC3H2 ZDBF2 TBC1D5 ZNF484 ATAD2B RLIM UBR5 ERCC6L2 SETX FNDC3B MED13 CRNKL1 USP9X GAPVD1 TRIP12 RIF1 ZNF644 ZNF800
RGPD8 ARFGEF2 EXOC8 ZNF451 PHF20L1 KDM5A ZNF81 TOGARAM1 BRAF DMXL1 OTULIN DGKH PTBP3 AFF4 TNKS USP34 USP47 HECTD1 CHD1 DDX6 HECTD2 WDFY3 RAPGEF6 NCOA2 CEP350
BRWD1 DNAJC13 CLOCK BMPR1A NPAT NUP155 ZBED6 UBR1 TTC21B TRPM7 KDM4C JMJD1C VPS13A SPG11 ZNF292 AP1G1 CAMSAP2 ICE1 ATG2B ZC3H12C NUFIP2 LTN1 MKLN1 PPP6R3 ZZZ3
PRDM5 ZNF805 USP45 SPATA6 N4BP2 UBE3A USP38 BACH1 TASOR2 BDP1 XPO4 XRN1 BRWD3 NBEAL1 MCM8 DIP2B HIPK3 ATM ZBTB21 MDN1 GPATCH2L CCNT1 MIB1 DENND4C ADAM17
NF1 BLTP3B LCORL VCPIP1 FNDC3A WASHC4 RABGAP1L CBL ZNF236 ARL5B KIAA0825 ARFGEF1 ZNF708 SOCS4 EPG5 MCPH1 ZNF699 SRFBP1 ZNF566 TAF2 PUS7L EEIG2 ZNF148 ZBTB11 ZNF587B
ZNF417 TRAF6 CPLANE1 SBNO1 INO80D ANKRD28 SPAG9 SMAD5 CLASP2 ZNF841 REV3L CRYBG3 RELL1 ZNF808 DIS3 MFAP3 TPP2 SPIRE1 NCBP1 MTMR9 ZNF561 IL1RAP MCM9 ZNF460 SPICE1
HELZ ECPAS ZFP30 TUT7 FANCM FAT4 HERC1 ZNF141 UTP20 PTAR1 TEX10 KIF1B LRRC37A16P LIN54 VPS13C TGS1 HEATR1 CDK13 RAB3GAP2 PCNX1 WDR20 ANKRD17 AHCTF1 CRACR2A TMEM161B
IPO11 WRN RAB22A RP11-453N18.1 DLC1 SMC6 ERBIN KIDINS220 JMY ATP11C KLHL28 FEM1C CHD8 ALMS1 PDS5A PIKFYVE DDHD1 KIAA0586 SMG1 EDRF1 ZNF217 ZBTB10 CHD9 BLTP1 ZNF844
B3GALNT2 ZBTB43 APLF ZNF654 MSH6 ANKRD50 BTBD7 IQGAP1 RYR3 TPM3P9 ZNF792 MED13L RB1CC1 ZNF614 FGD4 PHF20 STAG1 ZNF253 GIGYF2 MAP3K2 KLHL11 QSER1 NAA35 ZBTB34 ZBTB37
SFXN2 INVS PIK3C2A SLC26A2 RBM12 DCP2 ANKRD26 ZBTB24 SMARCA5 MTAP ZNF407 FRS2 RBAK AVL9 SKIL ELF2 PHACTR2 INTS2 RELCH ACAP2 CHD6 RALGAPA1 CNOT1 NME7 AC073052.1
LRP6 DYNC2H1 LCOR RBM15 ZNF780B SCLT1 FRYL ZNF776 ZNF442 IGF1R ZNF207 USP37 TOR1AIP2 POLR1F SLF1 TAB3 MACF1 ZBTB35 ABCA1 CHML ADNP2 CLTC DNM1P47 ZNF354C TMED8
RORA TAF4B MPHOSPH9 RIC1 SLC30A4 ZNF197 SMG1P2 SETDB2 RBM12B ZBTB41 VPS13D SON VIRMA UBR3 PHF3 NRIP1 NBEA DNAJC16 ZNF250 ATL3 SMG1P3 MON2 DENND1B DST ZNF782
